# regulation of cell projection assembly

Organism: Mus musculus
Source: Gene Ontology annotations
Aspect: biological process
Evidence codes: IBA biological aspect of ancestor; IDA direct assay; IEA electronic annotation; IGI genetic interaction; ISO sequence orthology; ISS sequence or structural similarity

Any process that modulates the rate, frequency, or extent of cell projection assembly.

Genes annotated directly (5):
- Ccl19 (C-C motif chemokine ligand 19): involved in, IDA PMID:12200351
- Cttn (cortactin): involved in, ISO; IEA
- Fam110c (family with sequence similarity 110, member C): involved in, ISS; IBA; ISO
- Src (src proto-oncogene, non-receptor tyrosine kinase): acts upstream of or within, IGI with Abl1 PMID:11864995
- Wasl (WASP like actin nucleation promoting factor): involved in, ISO

Further genes annotated to more specific terms (240):
Abi2, Abi3, Abitram, Actr2, Actr3, Adamts16, Agrn, Akirin1, Akt1, Anln, Anp32a, Apc, Aqp1, Arap1, Arf4, Arf6, Arhgap24, Arhgap35, Arhgap44, Arhgef2, Arhgef5, Arpc2, Asap1, Atg3, Atg5,
Atmin, Atp7a, Atp8b1, Auts2, Avil, Bbs4, Bin3, Brk1, Carmil2, Cav1, Ccdc88a, Ccl21a, Ccl21b, Ccp110, Ccr7, Cdc42, Cdc42ep1, Cdc42ep2, Cdc42ep3, Cdc42ep4, Cdc42ep5, Cdk10, Cdkl1, Cdkl5, Cep120,
Cep128, Cep135, Cep97, Cfl1, Cln3, Clrn1, Cntrob, Cobl, Coro1c, Cpap, Crocc, Csf2, Cul3, Cyfip1, Cyld, Daam2, Dbn1, Dcdc2a, Def8, Dmtn, Dnm2, Dnm3, Dock11, Dpysl3, Dync2li1,
Dynll1, Dynlt2b, Dzip1, Entr1, Epha2, Ephb2, Eps8, Eps8l1, Eps8l2, Eps8l3, Espn, Evi5l, Evl, F2rl1, Fam98a, Fer, Fmr1, Fnbp1l, Frmd7, Fscn1, Fuz, Gap43, Gdi2, Gm14137, Gpm6a,
Gsk3b, Gsn, Hap1, Hck, Hdac4, Hnf4a, Hras, Hrg, Hsp90aa1, Htt, Icam1, Ift140, Ift20, Ift46, Ift88, Il5, Intu, Kank1, Kctd10, Kctd17, Kif24, Kif9, Kit, Lcp1, Lima1,
Limk2, Lpar1, Luzp1, Mak, Mapk15, Mapk8, Mapk9, Marchf7, Mark4, Mcidas, Mien1, Mir129-2, Mns1, Mphosph9, Msn, Mstn, Mtor, Myo10, Myo3a, Myo3b, Nckap1, Ndel1, Neurl1a, Nlgn1, Noto,
Nrp1, Nrxn1, Nsf, Odad3, Odf2, Odf2l, P2rx7, P2ry12, Palld, Palm, Pfn1, Pfn2, Pik3r1, Plce1, Plek2, Plekhm1, Plppr5, Plxnb3, Podxl, Ppp1r16b, Ppp1r35, Ppp1r9a, Pqbp1, Prkcd, Prkcq,
Prl2c2, Rab10, Rab11a, Rab11b, Rab11fip3, Rab17, Rab29, Rab3ip, Rab5a, Rabep2, Rabl3, Rac1, Rac2, Rala, Rap1gap, Rap2a, Rapgef2, Rapgef6, Rbx1, Rcc2, Rhoa, Rhog, Rhoq, Ripor2, Rp1,
Saxo1, Sdccag8, Septin9, Sh3yl1, Slit2, Srf, Stap1, Stau2, Stk26, Syne1, Syne2, Tacstd2, Tapt1, Tbc1d30, Tbc1d7, Tchp, Tenm2, Tesk1, Tgfb3, Tgfbr1, Tmem216, Tmem67, Tnf, Tnik, Trim32,
Trpm2, Ttbk2, Twf1, Twf2, Usp17le, Usp9x, Was, Wasf2, Wdpcp, Wdr44, Wnt1, Wrap73, Yap1, Zmynd10, Zmynd8

Identifier: GO:0060491
Parent terms: is a regulation of cell projection organization; is a regulation of cellular component biogenesis
Regulates: regulates cell projection assembly
Child terms with annotated genes: regulation of plasma membrane bounded cell projection assembly (244)
